Organism: Homo sapiens
Source: Gene Ontology annotations
Aspect: biological process
Evidence codes: TAS traceable author statement

Genes annotated directly (2):
- CD2 (CD2 molecule): involved in, TAS PMID:11376005; TAS PMID:11591762
- MAL (mal, T cell differentiation protein (MAL blood group)): involved in, TAS PMID:12153479

GO term: membrane raft polarization
The clustering and aggregation of a membrane into domains. This serves as a mechanism to compartmentalize cellular activities and to establish cell polarity.
Identifier: GO:0001766
Synonyms: lipid raft polarization; membrane polarization
Parent terms: is a membrane raft distribution
